Human astrovirus 8: curated Gene Ontology annotations
Source: UniProt-GOA
Evidence codes: IDA direct assay; IPI physical interaction; ISS sequence or structural similarity

identical protein binding (molecular function, GO:0042802)
- ORF2 (Capsid polyprotein VP90): enables, IPI with UniProtKB:Q9IFX1 PMID:21768348

T=3 icosahedral viral capsid (cellular component, GO:0039617)
- ORF2: located in, IDA PMID:22743104

host extracellular region (cellular component, GO:0043655)
- ORF2: located in, ISS

clathrin-dependent endocytosis of virus by host cell (biological process, GO:0075512)
- ORF2: involved in, IDA PMID:24335315
